Transcription factor: HEY1 (hes related family bHLH transcription factor with YRPW motif 1)
Species: Homo sapiens
Database: ChEA3 tissue library, other lower GI
Content: genes co-expressed with the factor in samples of this tissue

Co-expressed genes (300):
DYNC1I1, HEY2, STX19, TXNDC16, METAP1, GGTA1P, BCAP29, SOX17, STXBP6, MPPED2, SIAH3, RNF183, ATP2B2, SOX7, DLX6, LPAR3, ACP6, IL20RA, UBE2D2, BAG5, RAB4A, TPD52L1, PPA1, SLC46A2, TESMIN,
TLR5, CNOT11, KLHL31, PDLIM1P4, STX18, HOXB3, KBTBD3, SAT1, ILDR1, SMAD9, DTHD1, ST3GAL6, DENND2C, ZNF528, PRKX, DMRTA1, PREPL, PTER, KRT8P1, CWH43, KCNJ5-AS1, AKAP14, TRMT10A, TTC23L, NDUFC2,
SORBS2, VTCN1, FAM216B, CCDC81, ZNF750, CKMT2, PRKAG2, FGL1, RNASET2, GGCT, CEP70, FSBP, KCNMB2, BANK1, SNTN, ANKRA2, OFD1, ERMN, CCDC146, CFAP206, SLC15A2, CFAP58, SLC25A48, HMGB3, RWDD3,
ETFRF1, SCGB1D2, SPAG8, PNN, PRSS16, TFCP2L1, CCDC39, AGBL3, FAM174A, ERICH3, CES4A, DUSP4, FYB2, DUOXA1, SUDS3, DNAI4, CFAP43, CTB-85P21.1, DNAI7, NME5, ZNF474, SCGB1D4, SERPINA5, SP3P, EFHC2,
GMPR, FOLR1, ARGLU1, SPEF2, CDKL4, CDHR3, MOGAT1, SLC39A8, ATP6V1H, RP11-597D13.7, STOX1, AC006116.13, IL5RA, OR7C1, SPAG6, RP11-159H20.3, ANKRD66, SQLE, OCIAD2, WFDC2, MPHOSPH10, ASRGL1, CCN3, CFAP44, SYBU,
POPDC3, BARD1, ACSM3, SLC26A4, PEBP4, GMNN, RMI1, GOLGA6L9, CNTN3, ANAPC4, DNAI3, GJB6, ODAD2, SLAIN1, ALDH6A1, MSX1, ERLEC1, ALKAL2, CLGN, C9orf152, LRTM1, TM4SF1, SLC7A4, FLACC1, RCN2,
GOLGA8K, NEK1, ENTREP1, ATAD2, PIR, POC1B, KCNK13, ECI2, EFHB, YWHAE, HLA-DOB, NUP62CL, ALDH3B2, PPIL3, BMPR1B, NME9, ZBED2, GKAP1, BTG3, HOOK1, THUMPD1, CTNNA2, EHF, MAP3K19, EBAG9,
TMEM232, CYP39A1, MYO3B, GRHL1, MT-ND4L, CSRP2, GLYATL3, ARMC3, ZNF169, DNAAF11, THEM4, AK7, CCDC62, CCDC60, MCEE, SUSD4, NEK11, ZNF662, ATP6V1C2, SRSF11, RSPH4A, DNAJC15, FAM217A, CLDN22, CFAP95,
RNF32, SLC43A1, AADACP1, JHY, KIF27, TEX56P, RAD54B, TCEA1P4, DNAL1, DUOX1, FXYD4, CNGA1, ABRACL, HOMER2, SHISA8, AKAP19, CCDC110, SULT2B1, ADAMTS8, SPATA18, UPK1B, GSTA3, TEC, TEKT2, ERI2,
LANCL3, RUNDC3B, LONRF3, CATSPERD, SMIM14, SLC1A3, ZNF846, GNG11, CENPQ, CROCC2, FARSB, DNAH11, IQUB, GLYATL2, CD24, AFF2, COL25A1, SLC16A12, TAF13, DCT, PIH1D2, FOXA2, RP11-578F21.6, RP11-722G7.1, GPT2,
FAM174B, MYCBP, RPL23AP75, CLUL1, ANP32E, PLA2G4A, PRAME, HNRNPDL, POC5, MCCC1, DYNLT2, CAMP, TLCD5, APOBEC4, HOXB5, PCDH7, RBM25, ELAPOR1, GALNT4, ZNF799, OTUD7B, NAV2, CFAP161, KLHL14, RSRP1,
AGBL2, PEX7, PTS, RPF2, MUC15, BRDTP1, MT-ATP8, CHORDC1, CFAP100, RNF17, TFPI2, FBXO4, GON7, GOLPH3L, ZWILCH, CTD-2542C24.14, TDRD9, SPINK6, LARP1P1, NFXL1, FAM81B, STEAP4, RPS3AP33, MEIG1, WDSUB1
